Organism: Mus musculus
Source: miEAA, miRWalk GO mature

microRNAs (3):
- mmu-miR-297a-5p
- mmu-miR-29a-3p
- mmu-miR-758-3p

microRNA set: GO0070935 3 utr mediated mrna stabilization
